Endothelial Cell Lung Human
Homo sapiens, Enrichr library CellMarker 2024

Set type: marker genes of a cell type
Resource: http://bio-bigdata.hrbmu.edu.cn/CellMarker/

Genes (23):
CPE, RAMP2, COL15A1, PTPRC, CDH5, TJP1, CD34, CLDN5, CA4, ERG, LYVE1, CLDN7, DKK2, CXCL12, FLT1, PROX1, MCAM, EDNRB, VWF, PECAM1, TEK, KDR, FOXF1
